positive regulation of blood vessel branching
Sus scrofa, Gene Ontology annotations

Any process that activates or increases the frequency, rate or extent of blood vessel branching.

Identifier: GO:1905555
Synonyms: positive regulation of branching involved in blood vessel morphogenesis; up regulation of branching involved in blood vessel morphogenesis; up regulation of patterning of blood vessels; up-regulation of branching involved in blood vessel morphogenesis; up-regulation of patterning of blood vessels; upregulation of branching involved in blood vessel morphogenesis
Parent terms: is a positive regulation of angiogenesis; is a positive regulation of morphogenesis of an epithelium; is a regulation of blood vessel branching
Regulates: positively regulates branching involved in blood vessel morphogenesis
Aspect: biological process
Evidence codes: IEA electronic annotation

Genes annotated directly: involved in, IEA (5):
- ABL1 (ABL proto-oncogene 1, non-receptor tyrosine kinase)
- CTNNB1 (catenin beta 1)
- VEGFA (vascular endothelial growth factor A)
- SIRT6 (sirtuin 6)
- MDK (midkine)
